Organism: Homo sapiens
Source: Enrichr library BioPlex 2017
Set type: proteins that physically interact with the named protein or belong to its complex
Resource: http://bioplex.hms.harvard.edu/

Genes (10):
- ADRM1 (ADRM1 26S proteasome ubiquitin receptor)
- CCDC74B (coiled-coil domain containing 74B)
- CCDC92 (coiled-coil domain containing 92)
- PSMC1 (proteasome 26S subunit, ATPase 1)
- PSMC3 (proteasome 26S subunit, ATPase 3)
- PSMC4 (proteasome 26S subunit, ATPase 4)
- PSMC5 (proteasome 26S subunit, ATPase 5)
- PSMD12 (proteasome 26S subunit, non-ATPase 12)
- PSMD5 (proteasome 26S subunit, non-ATPase 5)
- UCHL5 (ubiquitin C-terminal hydrolase L5)

Gene set: PSMD10
